Effector memory CD8+ T cell, Liver, Hepatocellular Carcinoma
Homo sapiens, CellMarker 2.0

Cell Ontology: CL:0000913
Papers: Understanding initiation and progression of hepatocellular carcinoma through single cell sequencing. Biochimica et biophysica acta. Reviews on cancer 2022 (PMID 35304295)
Tissue: Liver
Condition: Hepatocellular Carcinoma

Marker genes (6):
- FCGR3A (Fc gamma receptor IIIa): review (PMID 35304295)
- CX3CR1 (C-X3-C motif chemokine receptor 1): review (PMID 35304295)
- IFNG (interferon gamma): review (PMID 35304295)
- FGFBP2 (fibroblast growth factor binding protein 2): review (PMID 35304295)
- CCL4 (C-C motif chemokine ligand 4): review (PMID 35304295)
- KLRC3 (killer cell lectin like receptor C3): review (PMID 35304295)
